Organism: Homo sapiens
Source: ChEA3, ENCODE ChIP-seq library
Content: genes bound by the factor in one ENCODE ChIP-seq experiment

Putative targets (1856):
AARS1, AATF, ABCB6, ABCE1, ABCF3, ABHD4, ABHD8, ACAD8, ACAD9, ACAP2, ACD, ACO2, ACOX1, ACP2, ACSL3, ACTG1, ACTR5, ACTR6, ACY1, ADAM10, ADAMTS6, ADAR, ADAT2, ADAT3, ADCK1,
ADGRE5, ADIPOR2, ADK, ADNP2, ADORA2A, AEN, AFF4, AFG1L, AGO1, AGPAT4, AGTRAP, AHSA1, AIDA, AKAP10, AKR1A1, AKR7A2, AKT1S1, ALDH3A2, ALDH4A1, ALG1, ALG2, ALKBH8, ALS2, AMDHD1, AMDHD2,
AMN1, AMPD2, ANAPC1, ANAPC10, ANAPC13, ANAPC7, ANGEL1, ANGPTL6, ANKHD1, ANKHD1-EIF4EBP3, ANKRA2, ANKRD12, ANKRD34A, ANKRD37, ANLN, ANXA6, AP1S2, AP2B1, AP3D1, AP3M2, AP4M1, AP5Z1, APBB3, APEX1, APOL6,
APTX, ARAP1, ARFGEF2, ARHGAP12, ARHGAP15, ARHGAP30, ARHGAP45, ARHGDIA, ARHGDIB, ARID4A, ARL2, ARL2-SNX15, ARL5B, ARMC1, ARMC10, ARMC6, ARMC9, ARMCX2, ARMCX3, ARMCX6, ARPC5, ARSK, ASNSD1, ASPM, ASPSCR1,
ASXL1, ASXL2, ATF1, ATF4, ATF6, ATF6B, ATF7IP, ATG14, ATG16L1, ATG2A, ATG5, ATIC, ATP5F1B, ATP5MC1, ATP5MC3, ATP5ME, ATP5MF, ATP5MF-PTCD1, ATP5MG, ATP5PB, ATP6V0B, ATP6V0C, ATP6V0D1, ATP6V0E1, ATP6V0E2,
ATP6V1A, ATP6V1C1, ATP6V1D, ATP6V1E1, ATP6V1G1, ATP6V1H, ATP7A, ATPAF2, ATPSCKMT, ATXN3, AVL9, B3GALT6, B3GAT3, B4GALT3, B9D1, B9D2, BABAM1, BAG4, BATF, BATF2, BAX, BBIP1, BBS1, BCAS2, BCKDHA,
BCL2, BCL6, BCS1L, BEX4, BFAR, BHLHE40, BIRC6, BLM, BLOC1S1, BLOC1S2, BLOC1S3, BLZF1, BMF, BNIP3L, BOD1, BOLA1, BPNT1, BPTF, BRCA2, BRD8, BRI3, BROX, BTBD7, BTG1, BTN2A1,
BTN2A3P, BTN3A1, BTRC, BUB3, BUD31, BYSL, BZW1, C1R, CA13, CABIN1, CACYBP, CAD, CAHM, CALR, CAMLG, CANX, CAPN10, CAPN7, CAPZA1, CARD8, CARD8-AS1, CARS1, CATSPERG, CBFA2T2, CBR1,
CBX5, CBX6, CBX8, CC2D1B, CCAR1, CCDC107, CCDC124, CCDC141, CCDC142, CCDC167, CCDC28A, CCDC34, CCDC47, CCDC61, CCDC7, CCDC86, CCDC9, CCL3, CCNB1, CCNG2, CCNT1, CCNYL1, CCP110, CCT4, CCT5,
CCT6B, CD2BP2, CD320, CD46, CD53, CD63, CD74, CD86, CDC25A, CDC50A, CDIPT, CDK12, CDK20, CDK2AP2, CDK4, CDK5RAP1, CDK7, CDS2, CENPK, CENPM, CENPP, CENPU, CEP104, CEP162, CEP170,
CEP192, CEP44, CEP57L1, CEP63, CERS6, CFAP184, CFAP251, CFAP263, CFAP57, CFL2, CHAF1A, CHCHD2, CHCHD3, CHCHD5, CHEK2, CHIC1, CHMP4A, CHSY1, CIAO2A, CIPC, CKAP5, CKS2, CLCN3, CLCN6, CLCN7,
CLEC17A, CLEC2D, CLIC4, CLK2, CLK4, CLN3, CLN6, CLP1, CLPB, CLTC, CMTR2, CNDP2, CNNM2, CNOT10, CNOT4, COA7, COL6A4P1, COMMD3, COMMD3-BMI1, COMMD4, COMMD8, COMMD9, COPE, COPS5, COPS7A,
COPZ1, COQ4, COQ8A, CORO7, CORO7-PAM16, COX16, COX5A, CPAP, CRELD1, CRLS1, CRTC1, CRY1, CRYZL1, CSDE1, CSTB, CSTF3, CTIF, CTNS, CTSC, CTSD, CTSS, CTU1, CUL5, CUTA, CWC22,
CWC27, CYB5D1, CYP39A1, CYP4V2, CYTH3, CYTIP, D2HGDH, DAD1, DALRD3, DAZAP2, DBF4, DBI, DCAF11, DCAF13, DCAF8, DCAKD, DCK, DCLRE1B, DCLRE1C, DCTN4, DCTN5, DCTPP1, DDB2, DDIT3, DDIT4,
DDX10, DDX19A, DDX20, DDX21, DDX39A, DDX3X, DDX49, DDX5, DDX54, DECR2, DENND6A, DEPDC1, DEPDC5, DERL3, DESI1, DFFA, DFFB, DGCR6L, DHCR7, DHDDS, DHPS, DHX30, DHX33, DHX34, DHX35,
DHX37, DHX38, DHX58, DIAPH1, DIMT1, DIP2B, DLD, DLL3, DLX2, DMAC2L, DNAAF1, DNAAF19, DNAJA3, DNAJB11, DNAJB4, DNAJB9, DNAJC13, DNAJC16, DNAJC4, DNAJC8, DNASE1L3, DOHH, DOK3, DOLK, DOLPP1,
DPAGT1, DPH1, DPH3, DPM1, DPP7, DPP9, DRC3, DRC9, DTX3, DUS3L, DUSP1, DUSP10, DUSP2, DUSP23, DUSP4, DVL2, DXO, DYM, DYRK1B, E2F1, EARS2, EBLN3P, EBNA1BP2, EBP, EDEM2,
EEF1A1, EEF1B2, EEF2, EEF2K, EFCAB10, EFCAB14, EFCAB7, EFTUD2, EGLN2, EID1, EIF1B, EIF1B-AS1, EIF2B3, EIF2B4, EIF3A, EIF3B, EIF3F, EIF3K, EIF4A1, EIF4A3, EIF4B, EIF4G1, EIF4G3, EIF4H, EIF5A2,
ELAC2, ELF1, ELP3, EMC2, EMC9, EME1, EML4, ENO1, EPG5, EPM2AIP1, ERCC1, ERCC2, ERCC6, ERI1, ERP29, ESCO2, ESF1, ESPL1, ESYT1, ETF1, EVI2B, EWSR1, EXD2, EXOC1, EXOC8,
EXOSC3, EXOSC5, EYA3, FAABTP, FABP5, FAF1, FAF2, FAHD1, FAM117A, FAM168B, FAM174A, FAM76A, FANCF, FANCM, FARSA, FARSB, FBN3, FBXL13, FBXL5, FBXO24, FBXO28, FBXO31, FBXO33, FBXW4, FBXW5,
FBXW9, FCRLA, FDFT1, FDX2, FEM1A, FEN1, FGD6, FGGY, FKBP15, FLAD1, FLCN, FMO4, FMR1, FNDC3B, FNIP1, FNTB, FOXM1, FOXRED1, FOXRED2, FRAT2, FSD2, FTCDNL1, FUBP3, FUCA1, FUCA2,
FUS, FXR2, FZR1, G3BP1, G6PC3, GAA, GABPA, GADD45A, GALE, GALNS, GALT, GAN, GARS1, GART, GAS5, GATAD1, GATAD2A, GATB, GATD1, GATM, GBF1, GCA, GCSAM, GEM, GEMIN2,
GEMIN6, GEMIN7, GEMIN8, GET3, GET4, GFM2, GGA2, GHDC, GIGYF2, GIMAP2, GIMAP4, GIMAP6, GIT2, GK, GLA, GLCCI1, GLIPR1, GLRX5, GLYR1, GMFB, GMNN, GMPPA, GNA13, GNAI3, GNB2,
GNL2, GNL3, GNPDA1, GNPTAB, GNPTG, GNS, GOLGA2, GOLGA5, GOLPH3L, GOPC, GOT1, GPAT4, GPATCH2, GPATCH3, GPATCH8, GPC2, GPR15, GPR176, GPR180, GPR19, GPRASP3, GPSM2, GPX1, GRIP1, GRN,
GRPEL2, GRWD1, GSTO2, GTF2A1, GTF2B, GTF2E1, GTF2E2, GTF2F2, GTF2H1, GTF3A, GTF3C2, GTPBP1, GUF1, GUSB, GUSBP11, GYG1, H1-2, H1-5, H2AC11, H2AC15, H2AC16, H2AC17, H2AC20, H2AC6, H2AC7,
H2AC8, H2AJ, H2AZ1, H2BC11, H2BC15, H2BC17, H2BC21, H2BC3, H2BC4, H2BC7, H2BC8, H3C1, H3C12, H3C2, H3C3, H3C4, H4C1, H4C13, H4C16, H4C2, H4C3, H4C4, H4C5, H4C8, HABP4,
HACL2, HAGH, HASPIN, HAUS5, HCFC1R1, HCFC2, HDAC2, HDAC5, HEATR1, HELQ, HEMK2, HERC1, HERC5, HERPUD1, HEXA, HIF1A, HIF1A-AS2, HIGD2A, HINFP, HINT3, HIRIP3, HLA-E, HLTF, HM13, HMG20A,
HMGCL, HMGN2, HMGN4, HMGXB3, HMOX1, HMOX2, HNRNPA1, HNRNPA1P10, HNRNPA3, HNRNPAB, HNRNPD, HNRNPH2, HNRNPM, HNRNPUL1, HOTAIRM1, HOXA1, HOXA7, HOXB4, HOXB7, HOXC10, HOXC13, HOXC9, HPD, HPS1, HPS3,
HPS4, HPS5, HSCB, HSD11B1L, HSDL1, HSF2, HSPA9, HSPBAP1, HSPH1, HTRA2, ICAM1, ID1, IDH3B, IER5, IFI30, IFI6, IFT140, IFT38, IFT43, IFT52, IGF2BP3, IGF2R, IL17A, IL4I1, ILF3,
IMMT, IMP4, ING4, INKA2, INO80E, INPP5B, INSIG1, INTS6, INTS6L, INTU, IP6K1, IPO4, IPO7, IRAG2, IRF9, ISG20, ISOC2, ITFG2, ITGAL, ITGB3BP, ITPR1, JMJD6, JMJD8, JMY, KAT5,
KAT6A, KAT7, KCNQ1OT1, KCTD5, KCTD9, KDM3B, KDM4A, KDM4B, KDM4C, KDM5C, KDM6A, KDM8, KGD4, KHDRBS1, KIAA0513, KIAA0586, KIDINS220, KIF16B, KIF20A, KIF20B, KIF24, KLC4, KLF12, KLF6, KLHDC3,
KLHL12, KLHL20, KLHL22, KLHL24, KLHL28, KPNA3, KPNA4, KPNB1, KYAT3, L2HGDH, L3MBTL2, LACTB2, LAMP1, LAMTOR1, LAMTOR3, LAP3, LAPTM4A, LAPTM4B, LCMT1, LCP1, LEMD3, LENG1, LEO1, LGALS8-AS1, LIG3,
LILRB1, LIN37, LIN52, LIN54, LINC00426, LINC00471, LINC00494, LINC01530, LIPT1, LMAN2, LMAN2L, LMBRD1, LMLN, LMNB1, LMTK2, LNPEP, LNPK, LONP1, LPXN, LRCH4, LRG1, LRPPRC, LRRC41, LRRC56, LRRC58,
LRRC8D, LRRTM3, LSG1, LSM1, LSM5, LSM7, LTN1, LUC7L2, LY9, LYL1, LYPLAL1, LYRM7, LYSMD1, LZTFL1, LZTS2, M6PR, MAD2L1, MAFF, MAFG, MAN1B1, MAP1LC3B, MAP2K1, MAP3K14, MAPK1, MAPK3,
MAPRE1, MARCHF8, MARS2, MARVELD2, MAST3, MAX, MBD2, MBD5, MBIP, MCCC1, MCCC2, MCEE, MCM2, MCM4, MCM8, MCOLN1, MCRIP1, MCU, MCUR1, MDC1, MDN1, MEA1, MED18, MED20, MED26,
MED27, MED28, MEGF9, METAP1D, METTL16, METTL23, MFAP1, MFSD1, MGAT2, MGRN1, MGST3, MICU1, MIEF2, MIEN1, MILIP, MIMS1, MINDY1, MINDY2, MIPEP, MIR1207, MIR1292, MIR1322, MIR181A2HG, MIR191, MIR22HG,
MIR3175, MIR3178, MIR3190, MIR3191, MIR3917, MIR3928, MIR3939, MIR425, MIR4278, MIR4530, MIR484, MIR564, MIR611, MIR632, MIR639, MITD1, MLH1, MLX, MMAA, MMAB, MMS19, MOB2, MOCS3, MPDU1, MPHOSPH10,
MPV17, MRM1, MRPL15, MRPL17, MRPL18, MRPL2, MRPL27, MRPL30, MRPL34, MRPL36, MRPL44, MRPL47, MRPL48, MRPL51, MRPL53, MRPS15, MRPS18A, MRPS18C, MRPS27, MRPS28, MRPS30, MRPS35, MRTFA, MS4A1, MSH2,
MTCH1, MTCH2, MTDH, MTERF1, MTERF3, MTFR1, MTHFD2, MTHFR, MTM1, MTMR9, MVK, MXD1, MYL12A, MYO9A, MZB1, N4BP2L1, N4BP2L2, NAA15, NAA38, NAA40, NABP2, NACA, NACC1, NAGK, NAGLU,
NAGPA, NAIF1, NAPA, NAPRT, NARF, NCF2, NCOA6, NCOA7, NDC1, NDUFA5, NDUFA7, NDUFA9, NDUFAF3, NDUFB5, NDUFS1, NDUFS5, NEAT1, NECAP1, NEMF, NEMP1, NEU1, NEURL2, NFATC3, NFE2L1, NFKBIZ,
NFX1, NFXL1, NHLRC1, NIF3L1, NLE1, NME1, NME1-NME2, NME7, NMRAL1, NMT1, NOCT, NOL10, NOL12, NOL6, NOL7, NOL8, NOP10, NOP16, NOSIP, NPL, NPLOC4, NPTN, NR1D1, NR1D2, NR6A1,
NRAS, NRBF2, NRDC, NSA2, NSMCE2, NSUN2, NSUN6, NTHL1, NTMT1, NUCLEOLIN, NUDCD2, NUDCD3, NUDT9, NUFIP2, NUMA1, NUP107, NUP188, NUP42, NUP58, NUP62, NUS1, NUSAP1, ODAD3, OGA, OGDHL,
OGFOD2, OIP5, OIP5-AS1, OLMALINC, OPA3, ORAI1, ORAI2, OSBP, OSBPL8, OSGEP, OSGEPL1, OSTM1, OTUD1, OTUD3, OTUD5, OTUD7B, OXNAD1, P2RY1, PABIR1, PACC1, PACRGL, PAFAH2, PAK1IP1, PAK6, PALB2,
PANK3, PARD6A, PARK7, PARP2, PARS2, PATL1, PBRM1, PBXIP1, PC, PCDHGB7, PCED1A, PCF11, PCM1, PCNA, PCYOX1L, PDCD4, PDCD6, PDCD6IP, PDE12, PDP1, PEPD, PES1, PET117, PEX7, PFKFB2,
PGBD4, PHC3, PHF20, PHF20L1, PHF5A, PHKG2, PI4KA, PIAS2, PIAS4, PICK1, PIGL, PIGP, PIGT, PIKFYVE, PINK1, PIP4K2C, PIP4P1, PIP5K1A, PITHD1, PKD2L2, PKN2, PKNOX1, PLA2G12A, PLA2G4C, PLA2G6,
PLBD2, PLCG2, PLD3, PLD6, PLEKHB2, PLEKHF2, PLEKHH3, PLIN2, PMF1, PMF1-BGLAP, PMFBP1, PMM2, PMVK, PNISR, PNPLA7, PNPO, POC1A, POGK, POGLUT1, POLDIP2, POLG, POLG2, POLR1B, POLR1C, POLR1G,
POLR1H, POLR2G, POLR3A, POLR3E, POLR3GL, POP1, PPA1, PPAN, PPAN-P2RY11, PPFIBP2, PPIL3, PPIL4, PPOX, PPP1R12B, PPP1R13L, PPP1R3D, PPP2R3C, PPP3R1, PPWD1, PRAF2, PRELID1, PRKAR1B, PRKCSH, PRKDC, PRMT3,
PRMT5, PRORP, PRPF19, PRPF3, PRPF39, PRPSAP2, PRR14L, PRRC2C, PRUNE1, PSAP, PSMA3-AS1, PSMA5, PSMB2, PSMB3, PSMB4, PSMB5, PSMC1, PSMC3, PSMC4, PSMD13, PSMD3, PSMD4, PSMD6, PSMD9, PSME3,
PSME3IP1, PTBP1, PTCD2, PTDSS1, PTGES2, PTPDC1, PTPN23, PTPRS, PUM3, PUS1, PYCR2, QSOX2, QTRT1, RAB11B, RAB14, RAB21, RAB24, RAB28, RAB29, RAB30, RAB3GAP2, RAB5A, RAB5B, RAB5C, RAB7A,
RAB8A, RABEP1, RABL3, RAC2, RAD17, RAD23A, RAD50, RAD51AP1, RAD51B, RAD51D, RAD9A, RAET1K, RANGRF, RAPGEF6, RASAL3, RBBP4, RBBP5, RBBP6, RBM14, RBM14-RBM4, RBM15B, RBM19, RBM23, RBM39, RBM42,
RBM6, RBM8A, RBMXL1, RBX1, RC3H2, RCAN1, RCBTB1, RCC1, RCCD1, RCHY1, RELB, RELL1, REPIN1, RETREG2, REV1, REXO2, RFESD, RFX5, RGL1, RGS1, RHBDD3, RHEBL1, RIDA, RIOK2, RIOK3,
RLF, RMDN3, RMI2, RMND1, RMRP, RNASEK, RNF114, RNF139, RNF145, RNF146, RNF167, RNF181, RNF185, RNF34, RNF43, RNF44, RNF7, RNFT2, RNMT, RNU11, RNU12, RNU6ATAC, RPA1, RPF2, RPL13,
RPL13A, RPL13AP5, RPL17, RPL19, RPL21, RPL21P28, RPL22L1, RPL23, RPL27, RPL36AL, RPL37, RPL5, RPL6, RPL7L1, RPLP0, RPN1, RPPH1, RPS11, RPS2, RPS27, RPS28, RPS29, RPS5, RPS9, RPUSD3,
RPUSD4, RRAGB, RRAGC, RRAGD, RREB1, RRM1, RRP1, RRP12, RSF1, RSPRY1, RUNX1, RUNX3, RUSC1-AS1, S100A6, S100PBP, SACK1G, SAE1, SAMM50, SAMSN1, SARS1, SASH3, SC5D, SCAF1, SCAF11, SCAMP3,
SCAMP4, SCAND2P, SCFD2, SCLY, SCNM1, SCPEP1, SDF4, SDHB, SDHC, SDR39U1, SEC11C, SEC14L1, SEC23IP, SEC24D, SEC61B, SELENOI, SELENOS, SELPLG, SEMA3G, SENP2, SEPHS2, SEPTIN2, SEPTIN7P2, SETD6, SETDB1,
SETMAR, SF3A2, SF3B1, SFXN4, SGF29, SGO1, SGTA, SH2B3, SHF, SHMT1, SIAH2, SIGLEC17P, SIK3, SINHCAF, SIRAL1, SIRT1, SIRT6, SKA2, SKAP2, SKIC3, SLAMF7, SLAMF9, SLC16A1, SLC16A13, SLC19A2,
SLC20A1, SLC25A13, SLC25A27, SLC25A28, SLC25A32, SLC25A33, SLC25A36, SLC25A38, SLC25A39, SLC25A40, SLC25A46, SLC25A51, SLC26A2, SLC2A3, SLC31A1, SLC31A2, SLC33A1, SLC35A4, SLC35A5, SLC35B2, SLC35D4, SLC35E3, SLC36A1, SLC37A3, SLC38A7,
SLC39A11, SLC39A8, SLC3A2, SLC60A2, SLC66A1, SLC7A11, SLC9A8, SLC9B1, SMAD5, SMARCAD1, SMC3, SMCR8, SMIM26, SMNDC1, SMYD4, SNAP29, SNHG1, SNHG10, SNHG12, SNHG15, SNHG20, SNHG3, SNHG8, SNHG9, SNIP1,
SNORA13, SNORA16A, SNORA26, SNORD104, SNORD25, SNRNP200, SNRNP48, SNRPA, SNRPD2P2, SNRPE, SNRPG, SNX13, SNX16, SNX17, SNX2, SNX5, SNX8, SOCS4, SOCS5, SOD1, SPATA17, SPCS2, SPDL1, SPG11, SPNS1,
SPOCD1, SPPL2B, SPPL3, SPRYD3, SPRYD4, SRD5A1, SREK1IP1, SRF, SRM, SRP9, SRPRA, SRRD, SRRM1, SRSF10, SRSF3, SRSF6, SSR1, SSR3, ST3GAL5, ST7L, STAG3, STAM2, STAP1, STAT1, STAT2,
STK17B, STK25, STK35, STK4, STMN1, STRBP, STX2, STX4, STX6, STXBP3, SUB1, SUGP2, SUMF1, SUMO3, SUPT16H, SUPV3L1, SWI5, SWT1, SYNRG, SYS1, SYS1-DBNDD2, SYVN1, TADA1, TADA3, TAF1,
TAF12, TAF15, TAF6L, TAF8, TARS2, TASP1, TATDN2, TBC1D15, TBC1D17, TBC1D19, TBC1D20, TBC1D23, TBC1D5, TBCB, TBCCD1, TBCEL, TBK1, TCEAL1, TCEANC, TCEANC2, TCN2, TDG, TDP1, TECR, TELO2,
TEN1, TEN1-CDK3, TESK2, TEX10, TGFBRAP1, THADA, THAP5, THAP6, THNSL1, THRAP3, THUMPD2, THYN1, TIA1, TIMELESS, TIMM10, TIMM13, TIMM21, TIMM44, TIMM8A, TIMM9, TLE3, TLE6, TLR1, TM9SF2, TM9SF4,
TMED1, TMED10, TMEM102, TMEM106B, TMEM106C, TMEM116, TMEM126A, TMEM126B, TMEM140, TMEM150A, TMEM167B, TMEM185B, TMEM186, TMEM232, TMEM39A, TMEM42, TMEM52, TMEM59, TMEM60, TMEM62, TMEM91, TMF1, TMX1, TNFAIP3, TNFRSF17,
TNFRSF1A, TNFSF10, TNFSF9, TNKS2, TNPO2, TOB2, TOGARAM1, TOMM20, TOP1, TOP2A, TOP3A, TOPBP1, TOR3A, TP53, TP53INP1, TPD52L2, TPP1, TPP2, TRAFD1, TRAPPC2L, TRAPPC8, TRIB1, TRIM11, TRIM25, TRIM37,
TRIM5, TRIP6, TRMT1, TRMT10C, TRMT112, TRMT1L, TRMT6, TRMT61A, TRMT61B, TRPC4AP, TRPM7, TRPS1, TRPV2, TRPV3, TRUB2, TSC1, TSC2, TSEN15, TSEN2, TSHZ1, TSLIG3A, TSN, TSPYL4, TSR2, TTC23L,
TTC3, TTC32, TTI1, TTI2, TTLL11, TTLL4, TUBA1C, TUFM, TUT1, TXLNG, TXN, TXNDC16, TXNDC9, TXNIP, TXNL1, TYSND1, U2SURP, UBA1, UBA52, UBAP2, UBAP2L, UBE2A, UBE2B, UBE2C, UBE2Q1,
UBE2S, UBE4B, UBFD1, UBQLN2, UBR1, UBR4, UBR5, UBXN1, UBXN6, UCKL1, UFL1, ULK3, UNC79, UNK, UPF2, UPP1, UQCR11, UQCRB, UQCRH, UROD, USF2, USF3, USO1, USP14, USP2,
USP28, USP31, USP36, USP48, USPL1, UTP11, UTP15, UTP18, UTP20, UTP25, UTP6, UVRAG, UVSSA, VAC14, VAPA, VCP, VCPIP1, VEZT, VGF, VMA12, VPS11, VPS13C, VPS16, VPS18, VPS26A,
VPS26C, VPS33A, VPS35, VPS37B, VPS37C, VPS41, VPS4B, VPS50, VPS8, VRK3, VSTM1, VTA1, VTRNA1-3, WASF2, WASHC2A, WASHC2C, WASHC2EP, WASHC3, WASHC4, WASHC5, WASL, WBP2, WBP2NL, WDHD1, WDR17,
WDR36, WDR43, WDR6, WDR7, WDR75, WDR77, WDR81, WDR83OS, WDR90, WDSUB1, WEE1, WSB2, WTAP, WWP2, XKR9, XRCC1, XRCC3, XRCC6, XRRA1, YAF2, YBX1, YIPF3, YIPF6, YJU2, YPEL5,
YTHDF1, YWHAB, ZBED3, ZBED8L, ZBTB11, ZBTB17, ZBTB21, ZBTB24, ZBTB25, ZBTB32, ZBTB37, ZBTB40, ZC3H10, ZC3H11A, ZC3H18, ZC3H4, ZC3H8, ZCCHC3, ZCCHC7, ZFAS1, ZFR, ZFYVE1, ZFYVE21, ZFYVE26, ZKSCAN3,
ZKSCAN4, ZKSCAN5, ZMAT2, ZMYM6, ZMYND12, ZMYND8, ZNF121, ZNF138, ZNF141, ZNF142, ZNF148, ZNF17, ZNF181, ZNF195, ZNF202, ZNF207, ZNF230, ZNF24, ZNF253, ZNF263, ZNF271P, ZNF292, ZNF304, ZNF322, ZNF324,
ZNF324B, ZNF335, ZNF419, ZNF444, ZNF473, ZNF507, ZNF512, ZNF526, ZNF552, ZNF565, ZNF569, ZNF586, ZNF593, ZNF669, ZNF670, ZNF670-ZNF695, ZNF706, ZNF764, ZNF775, ZNF785, ZNF789, ZNF799, ZNF814, ZNF815P, ZNF830,
ZNF93, ZNFX1, ZNRF2, ZSCAN30, ZW10, ZZZ3

Experiment (factor, cell type, genome): NFE2 GM12878 HG19
